# epidermal cell fate specification

Organism: Rattus norvegicus
Source: Gene Ontology annotations
Aspect: biological process
Evidence codes: IEA electronic annotation; ISO sequence orthology

The process in which a cell becomes capable of differentiating autonomously into an epidermal cell in an environment that is neutral with respect to the developmental pathway; upon specification, the cell fate can be reversed.

Genes annotated directly (4):
- Foxi3 (forkhead box I3): involved in, ISO
- Rbpj (recombination signal binding protein for immunoglobulin kappa J region): acts upstream of or within, ISO
- Ptch2 (patched 2): acts upstream of or within, ISO | involved in, IEA
- Ptch1 (patched 1): acts upstream of or within, ISO | involved in, IEA

Identifier: GO:0009957
Parent terms: is a cell fate specification; part of epidermal cell differentiation
